Factor: Nr2f1 (nuclear receptor subfamily 2, group F, member 1)
Species: Mus musculus
Database: ChIP-Atlas target genes
Method: ChIP-seq peaks within 5 kb of the transcription start site, averaged over public experiments; at most 1,000 genes are listed

Genes ranked by mean peak score (12):
- Tcstv3 (2 cell stage variable group member 3)
- Tmem125 (transmembrane protein 125)
- Brox (BRO1 domain and CAAX motif containing)
- Aida (axin interactor, dorsalization associated)
- Cldn34d (claudin 34D)
- Sorbs1 (sorbin and SH3 domain containing 1)
- Ulbp3 (UL16 binding protein 3)
- Ins2 (insulin II)
- Mttp (microsomal triglyceride transfer protein)
- Fabp7 (fatty acid binding protein 7, brain)
- Cdh1 (cadherin 1)
- Pou5f1 (POU domain, class 5, transcription factor 1)
